# CEP83

Organism: Homo sapiens
Source: miEAA, miRTarBase mature

microRNAs (3):
- hsa-miR-26b-5p
- hsa-miR-155-5p
- hsa-miR-124-3p
